Organism: Gallus gallus
Source: miRDB v6.0
Method: targets predicted by MirTarget, scored from 50 to 100; a score above 80 is most likely real

Predicted targets, score 80 to 90 (36):
- AK3 (adenylate kinase 3)
- ATXN1 (ataxin 1)
- BBS5 (Bardet-Biedl syndrome 5)
- BRMS1L (breast cancer metastasis-suppressor 1-like)
- CASK (calcium/calmodulin dependent serine protein kinase)
- CERT1 (ceramide transporter 1)
- CHIR1AB17 (cluster homolog of immunoglobulin like receptor 1AB 17)
- COX6C (cytochrome c oxidase subunit 6C)
- DCTN4 (dynactin subunit 4)
- EIF2S1 (eukaryotic translation initiation factor 2 subunit alpha)
- EML6 (EMAP like 6)
- LIN9 (lin-9 DREAM MuvB core complex component)
- LSM11 (LSM11, U7 small nuclear RNA associated)
- MEOX2 (mesenchyme homeobox 2)
- MIER1 (MIER1 transcriptional regulator)
- NECTIN3 (nectin cell adhesion molecule 3)
- PAK6 (p21 (RAC1) activated kinase 6)
- PCMT1L (protein-L-isoaspartate (D-aspartate) O-methyltransferase)
- PGP (phosphoglycolate phosphatase)
- RAP1B (RAP1B, member of RAS oncogene family)
- RASEF (RAS and EF-hand domain containing)
- RORA (RAR related orphan receptor A)
- RPIA (ribose 5-phosphate isomerase A)
- SHISA2 (shisa family member 2)
- SLC38A6 (solute carrier family 38 member 6)
- SNX32 (sorting nexin 32)
- SPATA13 (spermatogenesis associated 13)
- SRPX (sushi repeat containing protein X)
- STK17A (serine/threonine kinase 17a)
- SYNM (synemin)
- TASL (TLR adaptor interacting with endolysosomal SLC15A4)
- TPP2 (tripeptidyl peptidase 2)
- TRIM59 (tripartite motif containing 59)
- USE1 (unconventional SNARE in the ER 1)
- XYLT1 (xylosyltransferase 1)
- ZC2HC1C (zinc finger C2HC-type containing 1C)

Predicted targets, score 90 to 100 (16):
- ASB7 (ankyrin repeat and SOCS box containing 7)
- C9ORF152 (chromosome 2 open reading frame, human C9orf152)
- CHDH (choline dehydrogenase)
- CMAS (cytidine monophosphate N-acetylneuraminic acid synthetase)
- DUT (deoxyuridine triphosphatase)
- INPP5K (inositol polyphosphate-5-phosphatase K)
- JMY (junction mediating and regulatory protein, p53 cofactor)
- KDM6A (lysine demethylase 6A)
- PACC1 (proton activated chloride channel 1)
- PCF11 (PCF11 cleavage and polyadenylation factor subunit)
- PRIMPOL (primase and DNA directed polymerase)
- PRKD3 (protein kinase D3)
- RBM26 (RNA binding motif protein 26)
- TOB2 (transducer of ERBB2, 2)
- UNC5B (unc-5 netrin receptor B)
- ZCRB1 (zinc finger CCHC-type and RNA binding motif containing 1)

Transcript models since retired from RefSeq, score 80 or more (33):
- XM_004938611
- XM_015275962
- XM_015283870
- XM_015283382
- XM_015277634
- XM_015281210
- XM_015294488
- XM_004945854
- XM_015291678
- XM_015279125
- XM_015291897
- XM_015291676
- XM_015286277
- XM_015275967
- XM_004944816
- XM_015281248
- XM_015286278
- XM_015281249
- XM_015277635
- XM_004941290
- XM_015284454
- XM_015294493
- XM_004938613
- XM_015283381
- XM_015293210
- XM_015294492
- XM_004937987
- XM_015277636
- XM_015276230
- XM_004941288
- XM_015275963
- XM_004941292
- XM_003640755

microRNA: gga-miR-1705
